Organism: Homo sapiens
Source: CellMarker 2.0
Tissue: Oral cavity
Condition: normal

Marker genes (2):
- CD44 (CD44 molecule (IN blood group)): experiment (PMID 31291983)
- SELL (selectin L): reported as CD62L; experiment (PMID 31291983)

Cell type: Memory T cell, Oral cavity
Cell Ontology: CL:0000813
Papers: Contributions of T cell dysfunction to the resistance against anti-PD-1 therapy in oral carcinogenesis. Journal of experimental & clinical cancer research : CR 2019 (PMID 31291983)
